# Memory Disorder, Semantic

Organism: Homo sapiens
Source: DisGeNET, curated associations
Class: Mental or Behavioral Dysfunction

Associated genes (43):
- ACHE (acetylcholinesterase (Yt blood group)): score 0.30; CTD; 1 papers
- APP (amyloid beta precursor protein): score 0.30; CTD; 16 papers
- AVP (arginine vasopressin): score 0.30; CTD; 1 papers
- BCL2 (BCL2 apoptosis regulator): score 0.30; CTD; 1 papers
- CHD1 (chromodomain helicase DNA binding protein 1): score 0.30; CTD; 1 papers
- CHRM1 (cholinergic receptor muscarinic 1): score 0.30; CTD; 1 papers
- CHRNA7 (cholinergic receptor nicotinic alpha 7 subunit): score 0.30; CTD; 1 papers
- COMT (catechol-O-methyltransferase): score 0.30; CTD; 1 papers
- DRD2 (dopamine receptor D2): score 0.30; CTD; 1 papers
- GABRA5 (gamma-aminobutyric acid type A receptor subunit alpha5): score 0.30; CTD; 1 papers
- GRPR (gastrin releasing peptide receptor): score 0.30; CTD; 1 papers
- HLA-DPB1 (major histocompatibility complex, class II, DP beta 1): score 0.30; CTD; 1 papers
- HTR1A (5-hydroxytryptamine receptor 1A): score 0.30; CTD; 1 papers
- HTR6 (5-hydroxytryptamine receptor 6): score 0.30; CTD; 1 papers
- HTR7 (5-hydroxytryptamine receptor 7): score 0.30; CTD; 1 papers
- IGF2 (insulin like growth factor 2): score 0.30; CTD; 1 papers
- IL1B (interleukin 1 beta): score 0.30; CTD; 1 papers
- INS (insulin): score 0.30; CTD; 1 papers
- LNPEP (leucyl and cystinyl aminopeptidase): score 0.30; CTD; 1 papers
- MAPT (microtubule associated protein tau): score 0.30; CTD; 5 papers
- MDK (midkine): score 0.30; CTD; 1 papers
- MIF (macrophage migration inhibitory factor): score 0.30; CTD; 1 papers
- NQO2 (N-ribosyldihydronicotinamide:quinone dehydrogenase 2): score 0.30; CTD; 1 papers
- NPY (neuropeptide Y): score 0.30; CTD; 1 papers
- PRKN (parkin RBR E3 ubiquitin protein ligase): score 0.30; CTD; 1 papers
- PNOC (prepronociceptin): score 0.30; CTD; 1 papers
- PSEN1 (presenilin 1): score 0.30; CTD; 2 papers
- REL (REL proto-oncogene, NF-kB subunit): score 0.30; CTD; 1 papers
- SLC6A3 (solute carrier family 6 member 3): score 0.30; CTD; 1 papers
- SLC6A4 (solute carrier family 6 member 4): score 0.30; CTD; 2 papers
- STAT3 (signal transducer and activator of transcription 3): score 0.30; CTD; 1 papers
- SYP (synaptophysin): score 0.30; CTD; 1 papers
- VEGFA (vascular endothelial growth factor A): score 0.30; CTD; 1 papers
- KL (klotho): score 0.30; CTD; 2 papers
- AKAP5 (A-kinase anchoring protein 5): score 0.30; CTD; 1 papers
- MAGI2 (membrane associated guanylate kinase, WW and PDZ domain containing 2): score 0.30; CTD; 1 papers
- SIGMAR1 (sigma receptor chaperone 1): score 0.30; CTD; 1 papers
- HRH3 (histamine receptor H3): score 0.30; CTD; 1 papers
- GIT1 (GIT ArfGAP 1): score 0.30; CTD; 1 papers
- CALY (calcyon neuron specific vesicular protein): score 0.30; CTD; 1 papers
- SPHK2 (sphingosine kinase 2): score 0.30; CTD; 1 papers
- SLC17A7 (solute carrier family 17 member 7): score 0.30; CTD; 1 papers
- SLC17A6 (solute carrier family 17 member 6): score 0.30; CTD; 1 papers

UMLS: C0751293
